Organism: Homo sapiens
Source: Rat Genome Database disease ontology annotations
Evidence codes: EXP inferred from experiment; IAGP association of genotype and phenotype; IEP expression pattern; ISO sequence orthology; ISS sequence or structural similarity

Genes annotated directly (6):
- TNF (tumor necrosis factor): IEP PMID:15223607
- LTBP2 (latent transforming growth factor beta binding protein 2): EXP from CTD; IAGP from ClinVar; IAGP from ClinVar PMID:17576681; 6 more
- ADAMTS17 (ADAM metallopeptidase with thrombospondin type 1 motif 17): ISS from MouseDO
- FBN3 (fibrillin 3): IAGP from ClinVar PMID:25741868
- ADAMTS10 (ADAM metallopeptidase with thrombospondin type 1 motif 10): EXP from CTD; IAGP from ClinVar; IAGP from ClinVar PMID:19836009; 3 more | susceptibility, ISO PMID:34424262
- FBN1 (fibrillin 1): EXP from CTD; IAGP from ClinVar; IAGP from ClinVar PMID:10189222; 17 more

Further genes annotated to more specific terms (1):
ADAMTSL4

Disease: Weill-Marchesani syndrome
A syndrome characterized by short stature, brachycephaly and other facial abnormalities, brachydactyly, joint stiffness and distinctive ocular abnormalities.
Identifier: DOID:0050475
Synonyms: congenital mesodermal dysmorphodystrophies; congenital mesodermal dysmorphodystrophy; congenital mesodermal dystrophy; Marchesani Syndrome; Marchesani-Weill syndromes; spherophakia brachymorphia syndrome
Parent terms: is a autosomal genetic disease; is a syndrome; is a Hereditary Eye Diseases; is a Multiple Abnormalities; is a Dwarfism
Child terms with annotated genes: Weill-Marchesani syndrome 1 (2); Weill-Marchesani syndrome 2 (1); Weill-Marchesani syndrome 3 (1); Weill-Marchesani syndrome 4 (3)
